# carotenoid dioxygenase activity

Organism: Arabidopsis thaliana
Source: Gene Ontology annotations
Aspect: molecular function
Evidence codes: IBA biological aspect of ancestor

Catalysis of the oxidative cleavage of carotenoids.

Genes annotated directly: enables, IBA (8):
CCD1 CCD8 NCED2 NCED3 NCED4 NCED5 NCED6 NCED9

Further genes annotated to more specific terms (1):
- CCD7 (carotenoid cleavage dioxygenase 7)

Identifier: GO:0010436
Parent terms: is a oxidoreductase activity, acting on single donors with incorporation of molecular oxygen, incorporation of two atoms of oxygen
Child terms with annotated genes: 9-cis-epoxycarotenoid dioxygenase activity (7)
